Organism: Homo sapiens
Source: miEAA, miRTarBase mature

microRNAs (52):
- hsa-miR-1271-3p
- hsa-miR-1273c
- hsa-miR-129-5p
- hsa-miR-138-5p
- hsa-miR-148a-5p
- hsa-miR-15a-5p
- hsa-miR-16-5p
- hsa-miR-1827
- hsa-miR-1910-3p
- hsa-miR-193b-3p
- hsa-miR-200c-5p
- hsa-miR-210-3p
- hsa-miR-2467-3p
- hsa-miR-2682-3p
- hsa-miR-331-3p
- hsa-miR-3612
- hsa-miR-3664-5p
- hsa-miR-3672
- hsa-miR-3683
- hsa-miR-377-5p
- hsa-miR-4257
- hsa-miR-4524a-3p
- hsa-miR-455-3p
- hsa-miR-4645-5p
- hsa-miR-4673
- hsa-miR-4695-5p
- hsa-miR-4714-5p
- hsa-miR-4797-5p
- hsa-miR-5007-5p
- hsa-miR-514a-5p
- hsa-miR-5186
- hsa-miR-550a-3-5p
- hsa-miR-550a-3p
- hsa-miR-550a-5p
- hsa-miR-550b-2-5p
- hsa-miR-550b-3p
- hsa-miR-6086
- hsa-miR-6499-3p
- hsa-miR-650
- hsa-miR-6511a-5p
- hsa-miR-6516-5p
- hsa-miR-665
- hsa-miR-6781-3p
- hsa-miR-6840-3p
- hsa-miR-6864-3p
- hsa-miR-7-1-3p
- hsa-miR-7-2-3p
- hsa-miR-766-3p
- hsa-miR-7846-3p
- hsa-miR-8055
- hsa-miR-924
- hsa-miR-92a-3p

microRNA set: ACTR1A
